Factor: Pou3f1 (POU domain, class 3, transcription factor 1)
Organism: Mus musculus
Source: ChIP-Atlas target genes
Method: ChIP-seq peaks within 1 kb of the transcription start site, averaged over public experiments; at most 1,000 genes are listed

Genes ranked by mean peak score (572):
Pou3f1, Kdm2b, Crlf2, Garin5a, Emc10, Pou2f1, Lmo3, Tenm4, Adar, Coro1b, Zeb2, Cyp19a1, Sox6, Vmn2r5, Mgat4c, Lpar4, Gsap, Or1j15, Nyap2, Il12rb2, Gnat3, Pdzph1, Elac1, Strit1, Tspyl4,
Vmn1r20, Asxl3, Galnt1, Arhgap15, Brcc3dc, Sspn, Otor, Rad51ap2, Vmn1r83, Or8i2, Sox9, Pdzrn4, Cfh, Sucnr1, Or8b9, Glcci1, Omd, Or5d47, Spcs3, Zfp384, Olfr13, Skint1, Gm14444, Plscr5, Krtap13-1,
Or5w22, Npvf, Nsmce3, Gpr141, Csn3, Gnb1l, Pank4, Defb41, Or5be3, Chil4, Yipf7, Abcb1a, Or4c122, Elavl4, Etv1, Anxa10, Pou6f2, Gabarapl2, Bmpr1b, Plek2, Trdn, Cpvl, Cngb3, Kcnip1, Rnf169,
Or6c6, Or51a10, Aig1, Nfyc, Mei4, Gngt1, Cdk14, Elovl4, Cd200r3, Tmed11, Tmprss11g, Or10ag2, Vmn1r27, Dtna, Or2l13b, Or8d4, Mllt3, Or4g17, Krtap6-1, Tmem260, Ifna5, Plcb4, Sox2, Or51f1, Rtn4,
Fancl, Ttk, Zic2, Or10x4, Or5w19, Kcnip4, Cp, Zfp595, Or5p1, Lum, Gtf3c3, Tas2r122, Ifna1, Eda2r, Or5al6, Snurf, Snrpn, Sfi1, Or5l13, Zc3h11d, Tmppe, Aadacl2, Mettl14, Kctd4, Or5p6,
Lrch2, Asb4, Fmn2, Ube3c, Rtkn2, Or9g4b, Mctp1, Vmn2r68, Strbp, Mtdh, Zfp68, Aste1, Tas2r140, Grik2, Acer1, Gfral, Klhl13, Cadps, Aadacl2fm1, Polr2a, Or5w18, Pot1b, Vmn2r75, Slc22a22, Ifne,
Or8g18, Dcn, Zc3h12b, Spata4, Ifi202b, Atp6v0d2, Or4c113, Or8g27, Fundc1, Or4l15, Nrxn1, Vmn2r66, Or5g29, Or12e10, Vmn2r63, Tas2r129, Or5c1, Lrif1, Fbxo47, Tmem207, Phip, Muc15, Eml5, Ezh2, Ano3,
Or6c5b, Krtap19-4, Ipcef1, Tas2r115, Zfp385b, Or5d16, Or10ag59, Scyl3, Fabp2, Nhsl1, Pitx2, Or5k3, Vmn2r130, Vmn1r11, Tas2r116, Toporsl, Pafah1b2, Gm1322, Or9m2, Tlk1, Or8b1d, Ap4s1, Or7g22, F13b, Myh15,
Tekt3, Or4k77, Akap6, Pmch, Or11g27, Vmn2r86, Or1n1, Or10j7, Ttc5, Or4l1, Lipo2, Sesn1, Sntg1, Or4a73, Cwf19l2, Zfp148, Or9m1, Cplane1, Trat1, Glrb, Calhm5, Vmn1r232, Sdcbp, Vmn2r73, Vmn2r111,
Or4a67, Or8b57, Or10ag60, Gm13285, Gm13272, Apc, Vmn2r98, Or12e7, Or8k23, Ifna6, Asmt, Ankrd22, Vmn1r233, Tmx1, Cntn3, Or2h15, Gm5622, Crisp1, Pou1f1, Esp16, Tex14, Or14c43, Npy6r, Or5ac25, Or52e8b,
Vmn2r2, Vmn2r124, Ms4a4b, Wdr49, Krtap4-9, Pjvk, F8, Or4n5, Or5w8, Zfp64, Usp34, Kcnj16, Gm14151, Gm14147, Rmdn2, Or5m11, Gc, Or8g4, Gm13290, Gm13289, Ugt2b5, Mpp7, Or13c3, Wsb1, Ppp2r3a,
Hbs1l, Gm13288, Phc1, Or5p63, Cdhr17, Or8k53, 4921524L21Rik, Or8k37, Nedd4, Pcdhb7, Or2a52, Or4a15, Ephb4, Eapp, Cdc50c, P2ry1, Ms4a6b, Dis3l, Vmn2r72, Map2k5, Cntn1, Btbd8, Or5m10, Gm13277, Or5w13,
Aadac, Srsf11, Ptprq, Esp15, Ocln, Lsm6, Or8k21, Zfp72, Csrnp3, Vmn2r115, Or4c102, Sis, Or2d4, Pcdha5, Rdm1, Gm13276, Vmn1r77, Reep3, Pgk1, Or5d41, Lmo1, Ptprr, 4930447C04Rik, Vmn1r30, Or5w1,
Gm13287, Gm13275, Arrdc4, Or7g25, Ube2h, Teddm2, Or5d38, Ifnz, Rfx3, Or2g1, Or5w20, Or6c219, Chd7, Or6c74, Or8g19, Or5l14, Arrdc3, Kera, Dnajb4, Vmn1r217, Rhag, Oasl1, Mageb18, Rxfp1, Rab33b,
Or5d35, Or4c125, Baz2b, Rps27l, Phlpp1, Prkacb, Or6b6, Ndufs1, Eef1b2, Tas2r109, Or6c6c, Or8b3, Chmp2b, Tmprss11a, Slco1a6, Sel1l2, Or5p81, Nrip1, Cdkl5, Actr10, Zfp428, Zc3h15, Wwtr1, Ttc32, Skp1,
Or4c103, Or5w17, Gng11, Or5aq1, Or8k16, Phf20l1, Or8c17, Or11h6, Ktn1, C6, Rnf128, Or51a39, Or4c10, Mcts1, Ptgs2, Vmn1r45, Lox, Clk4, BC049762, Or6c216, Or4k1, Actn4, Slc4a10, Lipo3, Wdr17,
Tcf12, Aarsd1, Tyw2, Il17d, Clec9a, Ago4, Vps54, Trappc9, Pth, Or2a25, Or51f2, H2bc13, H2ac13, Gmnc, Vmn2r32, Vmn2r83, Tcte2, Or8g37, Xcl1, Or14j2, Spata31e2, Or4c106, Gm21190, Pcdhb11, Or5ac17,
Or2n1d, Ifna16, Emc4, Cnot10, Kcnj13, Clcn4, Ccser2, Or51a7, N4bp2, Mptx1, Or2m12, Or5w11, Pdp1, Dux, Dcp1a, Ccdc172, H2bc4, H2ac6, Galntl6, Sox5, Nras, Crisp3, Cdh12, Ranbp6, Baz1a,
Vcpkmt, Psd3, Or10al6, Or12e9, Bcl2l2, Arpp21, Amy1, Or8b55, H2bc6, Slc25a32, H2bc15, H2ac15, Dcaf13, Tab1, Pitpnm2, Or6c68, Or4p21, Dlg1, Postn, Krtap4-2, Caps2, St7, Gm5127, Fra10ac1, Vmn2r112,
Or2p2, Adprs, Tas2r103, Or9r7, Cdc73, Ndp, H2bc12, H2ac12, Vmn1r184, Tomm20, Smad1, Or5p5, Or4e1, Ghitm, Or9k2b, Fut10, Cpb1, Cog6, Acot10, Slc22a26, Slc15a2, Polr2e, Zfp335, Vmn2r74, Or8k20,
Asb5, Golim4, Or4c11c, Nipsnap3a, Zmym6, Vmn1r32, Prl7b1, B3galt1, Tas2r120, Or51a5, Cyp2c68, Vmn2r99, Tas2r125, Gm13279, Gm13278, Stx19, Or4k41, Or8g34, Or6c38, Hjurp, A730008H23Rik, Or56b35, Cd36, Rpl35a, Or14c41,
Iqcg, Adnp, Homer1, Fbxl3, Syne1, Or51f1d, Smarca2, Rnls, Or8k33, Foxr2, Reg3g, Or6c207, Or5i1, Mapk4, Gm2663, Or8g32, Or2q1, 1810009J06Rik, Or6f1, Kansl1l, Vip, Or10ag54, Mylk4, Tnni3k, Pcdha3,
Tnfrsf21, Shroom2, Pcdhb18, Ist1, Ing3, Etfdh, Vmn2r84, Tet2, Gm5108, Cfap298, Gm8978, Pcdhb5, Or52a5, Tsn, Lipi, Hrh1, Wiz, Scn2a, Atg16l1, Vmn2r117, Chil3, Trp63
